Organism: Drosophila melanogaster
Source: Alliance of Genome Resources disease annotations
Evidence codes: IEA electronic annotation

Associated genes (2):
- CG3294 (uncharacterized protein): implicated via orthology, IEA based on ZRSR2 (Hsa)
- CG14020 (uncharacterized protein): implicated via orthology, IEA based on tmem-231 (Cel)

Further genes annotated to more specific terms (5):
CG32425, IFT57, in, RabX5, tctn

Disease: orofaciodigital syndrome
A syndrome that is characterized by malformations of the face, oral cavity, and digits.
Identifier: DOID:4501
Synonyms: dysplasia linguofacialis; Gorlin Psaume syndrome; oral-facial-digital syndrome; orodigitofacial dysostosis; orodigitofacial syndrome; oro-facio-digital syndrome
Parent terms: is a dysostosis; is a syndrome; is a Sex Chromosome Disorders; is a Multiple Abnormalities; is a Craniofacial Abnormalities
Child terms with annotated genes: orofaciodigital syndrome IV (1); orofaciodigital syndrome XIV (1); orofaciodigital syndrome XVIII (1); orofaciodigital syndrome XX (1); orofaciodigital syndrome XVII (1)
